Transcription factor: ZBTB20 (zinc finger and BTB domain containing 20)
Species: Homo sapiens
Database: ChEA3 tissue library, pancreas
Content: genes co-expressed with the factor in samples of this tissue

Co-expressed genes (300):
ZNF652, ABHD18, SYCP1, PPARA, GPLD1, OFD1P17, TNRC6B, CSF2RA, ILF2P1, SFI1, IBA57, TRIM72, PCNX2, INTS6, CNR2, TPM4P1, PGBD4, TMPRSS11B, CNDP1, PPIAL4G, RAD51AP1P1, GDPGP1, PCDHB1, LRRC37A, ZDHHC15,
RP11-631M6.3, SUZ12P1, RP11-114M5.1, ZSWIM1, AICDA, ANKUB1, GON4L, MKRN5P, CTD-2538A21.1, SCRG1, RPL5P14, ALG14, RP11-792A8.3, CTD-3006G17.2, MS4A10, KIAA0825, ARIH1, AC019097.7, ZBTB25, MS4A2, AC074141.3, RP11-503N18.5, KLLN, AKAP17BP, RP11-188C12.2,
MIR9-1HG, KB-1980E6.2, RP5-994D16.11, SPATA6, RP1-296G17.3, GAN, TMEM239, CACNA1A, ARID5B, RHD, GPATCH2, IL5RA, SULT1A1, PPIL6, SERAC1, PRKN, NDUFB4P2, MTND2P40, CELF4, RP11-362F19.2, EIF2S2P5, CD47, MYO3B, RP1-34L19.1, AC017078.1,
AFMID, ZNF66, MARK2P8, ENO4, MYADML, NIFKP4, ZNF284, RPS2P45, OTUD4P1, OR7E21P, CD3G, ATP8A2P2, AC008686.1, CDKL1, RP3-341D10.1, CFAP251, SYCP3, DPPA4, ACTR3C, RP11-474L11.5, RHOXF2B, EYS, SPMIP2, SHCBP1L, ERVFRD-1,
RP11-354K4.1, OR1AB1P, CCNL2P1, OR2H2, RP11-531F16.3, RP11-473P24.2, MTND5P21, CMB9-14B22.1, FAM110D, SYT14, DCUN1D3, TBR1, RP4-673D20.6, RP11-451G4.2, GSTA9P, TDRD6, SDHCP4, SHLD2P2, AC073055.2, UBTFL9, GCM1, ZNF688, ZNF92P2, UBTFL11, PIAS2,
RP11-353N4.5, HMGB3P14, ABC7-42418200C9.1, MARVELD2, LYPD4, AC004938.5, PDGFA, FUCA1P1, RP11-548N1.1, EYA1, ERHP1, CTAGE12P, KIAA1210, RP11-347H15.2, RP11-43P5.1, CRB1, ZNF72BP, AC090453.1, HNRNPA3P11, RP11-104C4.6, RP11-350G24.2, RP13-383K5.4, MTND1P14, RP11-93O17.2, UBE2NL,
EFR3B, CTD-2062F14.2, GPR85, ZNF93, IGF1, AC091493.1, RP11-345I18.4, SLC35G3, WBP2NL, RPL22P18, SCUBE1, RP11-420K14.1, EMX2, TTC39C, MTHFD2P1, DNAJB5P1, HTATSF1P1, BRD7P1, RP11-703I16.3, TEX56P, BTBD7P1, ZNF723, RP5-928E24.4, CTD-3233P19.8, LMO3,
DASS-23B5.1, DDX6P2, KRTAP5-4, CCNDBP1, RPS3AP46, HMGN1P14, TUBB4BP7, CELF5, SLC25A48, RP11-608O8.2, AC010733.5, SLC26A4, CFAP53, PRAMEF17, PPM1N, CTD-2299E8.1, RP11-21G15.1, RP11-638L3.4, RP11-382J24.2, RP11-113I24.1, MTATP8P2, OR8B5P, TPT1P11, CDY7P, OR7E55P,
RP11-66N5.2, GBP1P1, RPL7AP69, RP11-159K7.1, VN1R8P, RP11-480O10.2, RP11-329N22.2, FGF8, MYOG, RP11-266E8.2, ZNF736P11Y, SRGAP2B, ZNF519P3, UBE2HP1, PPP1R12BP1, SEC63P2, RP11-358L22.2, RP5-964H19.2, WIF1, OR7E35P, LARP1BP1, RP3-455H14.1, AC083899.1, AC025263.3, ZNF876P,
RP11-628J14.1, ZNF662, GRM3, NPM1P14, AC004386.4, GNAQP1, CYCSP35, RP11-1217F2.22, AK6P2, RP11-307L3.2, PSMC1P3, RP6-159A1.2, FARSBP1, SCYL3, RP11-534I8.1, LGI1, RPGRIP1, ZNF733P, SDAD1P2, MSX1, OR7E148P, FAM76A, RPS5P7, RPL21P135, ZNF849P,
RP11-532L16.1, NAP1L1P2, BCDIN3D, VEZF1P1, SDC3, MTND4P13, PPP1R2B, ZNF99, OPRK1, RP11-472B18.1, IMPDH1P6, ANKRD45, TNIP3, RP11-694O4.1, RNASEH2B, KXD1, TSPY5P, ZNF268, AC073264.10, ZNF680P1, MTRNR2L4, YWHAQP7, GTF2IRD2P1, CCDC148, AC002429.5,
CDC42SE1, RP11-883G10.1, AGBL4, FFAR2, ZNF577, RPL23AP19, BNIP3P8, RP11-359H18.2, MTND5P29, SALL3, RP11-364M6.1, RBM17P4, RP11-352E6.2, ST13P3, TERB1, LILRA5, RP11-613H2.2, ZNF736P1Y, HNRNPA1P23, RP11-163G10.2, ERCC4, LLNLF-187D8.1, CT55, RPS20P35, IFNL3P1
